Set: Sclerosis
Species: Homo sapiens
Database: Harmonizome dataset DisGeNET Gene-Disease Associations
Link: https://www.disgenet.org/browser/0/1/0/C1851714
Set type: disease
Association: gene-disease associations curated from genetic association studies
Measurement: genetic association by data aggregation from genome-wide association and other genetic association studies

Genes (23):
APLNR, CCL2, CCN2, CD163, CD226, CD34, CD40, CD40LG, COL1A2, FLI1, GDF15, GRN, HSPG2, IL16, IL4, IL6, LMNA, MGAT5, POSTN, RARRES2, SIRT3, SKOR1, SMAD3
